Organism: Homo sapiens
Source: Enrichr library OMIM Expanded
Set type: genes associated with a disease
Resource: http://www.omim.org/downloads

Genes (86):
FOS, CTNNB1, PLAG1, CAV1, JAK2, SMAD1, ARHGEF4, AIP, ADCY1, NFKB1, MCOPCB2, TSHB, APC, PRKACA, CEBPA, IGF1R, MEN1, GIPC1, AHR, RGS18, CREBBP, ADCY5, POU2F1, MCOPCB1, RELA,
LHB, CAV3, IQGAP1, MNDEC, HNF1B, CREB1, CSNK2A1, ADRB2, KPNA2, FUS, PPP2CA, PTK2, PAX6, JAK1, CDK1, NHERF1, CCND1, TSHR, PTPRK, CXCR2, CRHR1, PPARA, PIK3R1, STAT3, NR2F1,
HNF4A, VIPR1, PAX2, SHH, GTF2B, ADORA2A, LHCGR, EGFR, HNF1A, HMGA2, HSP90AA1, NCOR2, HDAC2, DRD1, AKAP13, TFAP2A, GDF6, PTGIR, CSNK2A2, ADCY2, CTBP1, CGA, PTPN13, GNAQ, GNAS,
AXIN2, IGBP1, ARNT, THRA, DRD2, CDX2, OPRD1, BUB1, GNAI2, EP300, PTPRU

Gene set: coloboma
